D-cell: Somatostatin Release
Homo sapiens, Enrichr library Elsevier Pathway Collection

Set type: genes taking part in a curated pathway
Resource: http://www.transgene.ru/disease-pathways/

Genes (17):
ITPR1, CHRM3, GNA12, SST, CCKBR, LPAR5, CREB1, SSTR2, GPRC6A, PLCE1, VIP, ASIC1, GAST, GNAS, VIPR1, GNA13, GNAQ
